Organism: Homo sapiens
Source: Human Phenotype Ontology gene annotations

Genes with this phenotype in their diseases (1):
- CD151 (CD151 molecule (Raph blood group)): epidermolysis bullosa simplex 7, with nephropathy and deafness (OMIM:609057, 1/1)

Phenotype: Glomerular basement membrane disruption
A point of rupture in the glomerular basement membrane (GBM) where the discontinuous portions of GBM are still identifiable with a basement membrane stain such as Periodic acid Schiff (PAS) or silver.
Identifier: HP:0033485
Synonyms: Disruption of the glomerular basement membrane; Glomerular basement membrane rupture
Parent terms: is a Abnormal glomerular basement membrane morphology
